# HOXB7 (homeobox B7)

Organism: Homo sapiens
Source: TransmiR v3, ChIP-seq

Level 1: binding at a predicted promoter (2):
hsa-mir-12136, hsa-mir-4485
